microRNA set: OS9
Species: Homo sapiens
Database: miEAA, miRTarBase mature

microRNAs (6):
hsa-miR-362-5p, hsa-miR-3672, hsa-miR-4524a-3p, hsa-miR-500b-5p, hsa-miR-501-5p, hsa-miR-6864-3p
